dITP diphosphatase activity
Rattus norvegicus, Gene Ontology annotations

Catalysis of the reaction: dITP + H2O = dIMP + H+ + diphosphate.

Identifier: GO:0035870
Synonyms: 2'-deoxyinosine-5'-triphosphate pyrophosphohydrolase activity; deoxyinosine triphosphate pyrophosphatase activity; dITP pyrophosphatase activity
Parent terms: is a nucleoside triphosphate diphosphatase activity
Aspect: molecular function
Evidence codes: IBA biological aspect of ancestor; IEA electronic annotation; ISO sequence orthology

Genes annotated directly (2):
- Nudt16 (nudix hydrolase 16): enables, IEA; ISO
- Itpa (inosine triphosphatase): enables, IBA; IEA; ISO
